Organism: Rattus norvegicus
Source: Gene Ontology annotations
Aspect: biological process
Evidence codes: ISO sequence orthology; ISS sequence or structural similarity

Genes annotated directly (5):
- Dusp10 (dual specificity phosphatase 10): acts upstream of or within, ISO
- Gstp1 (glutathione S-transferase pi 1): involved in, ISS; ISO
- Pbk (PDZ binding kinase): acts upstream of or within, ISO
- Ppia (peptidylprolyl isomerase A): involved in, ISS; ISO
- Ppial4d (peptidylprolyl isomerase A (cyclophilin A)-like 4D): involved in, ISS; ISO

Genes annotated directly: involved in, ISO (5):
Foxm1, Foxo1, Igbp1, Myc, Qars1

GO term: negative regulation of stress-activated MAPK cascade
Any process that stops, prevents, or reduces the frequency, rate or extent of signal transduction mediated by the stress-activated MAPK cascade.
Identifier: GO:0032873
Synonyms: down regulation of stress-activated MAPK cascade; down-regulation of stress-activated MAPK cascade; downregulation of stress-activated MAPK cascade; negative regulation of p38 MAPK signaling; negative regulation of p38 MAPK signalling; negative regulation of stress-activated MAPK signaling pathway
Parent terms: is a regulation of stress-activated MAPK cascade; is a negative regulation of MAPK cascade; is a negative regulation of stress-activated protein kinase signaling cascade
Regulates: negatively regulates stress-activated MAPK cascade
